Organism: Mus musculus
Source: miEAA, miRTarBase mature

microRNAs (1):
mmu-miR-340-5p

microRNA set: BC023829
